Organism: Homo sapiens
Source: miEAA, miRTarBase mature

microRNAs (3):
hsa-miR-151a-3p, hsa-miR-324-5p, hsa-miR-92a-3p

microRNA set: SAP30BP
